aldehyde dehydrogenase [NAD(P)+] activity
Candida tropicalis MYA-3404, Gene Ontology annotations

Catalysis of the reaction: an aldehyde + NAD(P)+ + H2O = an acid + NAD(P)H + H+.

Identifier: GO:0004030
Parent terms: is a oxidoreductase activity, acting on the aldehyde or oxo group of donors, NAD or NADP as acceptor
Child terms with annotated genes: aldehyde dehydrogenase (NAD+) activity (2); L-aminoadipate-semialdehyde dehydrogenase [NAD(P)+] activity (1)
Aspect: molecular function
Evidence codes: IEA electronic annotation

Genes annotated directly (3):
- CTRG_04473 (uncharacterized protein): enables, IEA
- CTRG_05010 (uncharacterized protein): enables, IEA
- CTRG_04471 (hexadecenal dehydrogenase): enables, IEA

Further genes annotated to more specific terms (3):
CTRG_00532 CTRG_04682 PUT2
